Phenotype: abnormal chemosensory behavior
Species: Drosophila melanogaster
Database: FlyBase phenotype annotations (phenotypic class, or the anatomical structure affected)
Description: Phenotype that is any abnormality in chemosensory behavior (GO:0007635). 'chemosensory behavior' is defined as: 'Behavior that is dependent upon the sensation of chemicals.'.
Identifier: FBcv:0000403
Synonyms: abnormal chemosensitive behavior; chemosensitive behavior defective; chemosensitive behaviour defective
Parent terms: is a abnormal behavior
Child terms with annotated genes: abnormal proboscis extension reflex (28); decreased rate of chemosensory behavior (2)
Aspect: phenotypic class

Genes whose perturbation gives this phenotype (81):
- Ac78C (Adenylyl cyclase 78C): Ac78C<Δ32> PMID:19046378
- acj2 (abnormal chemosensory jump 2): acj2<1> (recessive) PMID:2510161; acj2<2> (recessive) PMID:2510161
- acj3 (abnormal chemosensory jump 3): acj3<1> (recessive) PMID:2510161
- acj4: acj4<1> (recessive) PMID:2510161
- acj6 (abnormal chemosensory jump 6): acj6<1> (recessive) PMID:8168375; acj6<1> (recessive) PMID:2510161; acj6<1> (recessive) PMID:1905022; 1 more
- acj7: acj7<1> (recessive) PMID:2510161
- acj8: acj8<1> (recessive) PMID:2510161
- acj9: acj9<1> (recessive) PMID:2510161
- akaal: akaal<1>
- alka (alkaliphile): alka<MI11416> (adult stage) PMID:36941450; alka<1> (adult stage) PMID:36941450
- Antp (Antennapedia): Antp<Ns> PMID:2510161
- aperA (abnormal proboscis extension reflex A): aperA<1> (recessive) PMID:3104568
- aperC (abnormal proboscis extension reflex C): aperC<1> (recessive, cold sensitive) PMID:3091429
- Atet (ABC transporter expressed in trachea): Atet<MI01881> (adult stage) PMID:34884779
- ato (atonal): ato<1> (adult stage) PMID:27145030
- aux (auxilin): aux<R927G> (adult stage) PMID:40178224
- BG00218: BG00218<BG00218> PMID:16783380
- BG02514: BG02514<BG02514> PMID:16783380
- Cdc14 (Cell division cycle 14): Cdc14<Δ1> (larval stage) PMID:29945873
- CG16717 (uncharacterized protein): Mpped<KO> (adult stage) PMID:37733787
- CG17646 (uncharacterized protein): CG17646<MI04004> (adult stage, recessive) PMID:34884779
- CG3164 (uncharacterized protein): vptr<MI10825> (adult stage) PMID:34884779; vptr<MI06431> (adult stage, recessive) PMID:34884779
- CG4822 (uncharacterized protein): CG4822<MI13074> (adult stage) PMID:34884779
- CG9663 (uncharacterized protein): CG9663<MI11447> (adult stage) PMID:34884779
- Cyp303a1 (Cytochrome P450 303a1): Cyp303a1<2> PMID:15327788
- Dif (Dorsal-related immunity factor): Dif<ΔB> (adult stage) PMID:35273084; Dif<1> (adult stage) PMID:35273084
- Dll (Distal-less): Dll<17> (dominant, embryonic stage) PMID:22307614
- Dop1R1 (Dopamine 1-like receptor 1): Dop1R1<f02676> (dominant, larval stage) PMID:29654277
- Dyrk2 (Dual-specificity tyrosine phosphorylation-regulated kinase 2): Dyrk2<k11509> PMID:10471707
- Dys (Dystrophin): Dys<Dp186.166.3> (adult stage) PMID:30711401
- Eaat2 (Excitatory amino acid transporter 2): Eaat2<e03003> PMID:21484805
- foxo (forkhead box, sub-group O): foxo<unspecified> PMID:16938867
- fru (fruitless): fru<F> (adult stage) PMID:33326795
- Galphaq (G protein alpha subunit q): Gαq<1> (adult stage) PMID:20797863
- Gr22e (Gustatory receptor 22e): Gr22e<LL05566> (adult stage) PMID:29133786; Gr22e<LL05566> (adult stage) PMID:35346814
- Gr33a (Gustatory receptor 33a): Gr33a<1> PMID:23972598
- Gr59c (Gustatory receptor 59c): Gr59c<1> (adult stage) PMID:29133786
- Gr63a (Gustatory receptor 63a): Gr63a<1> (recessive) PMID:17167414
- Gr8a (Gustatory receptor 8a): Gr8a<1> PMID:22279227
- Gr93a (Gustatory receptor 93a): Gr93a<f01688> PMID:19246397; Gr93a<3> PMID:19246397
- Gr98a (Gustatory receptor 98a): Gr98a<1> (adult stage) PMID:35346814
- Gr9a (Gustatory receptor 9a): Gr9a<1> (adult stage) PMID:35346814
- Hyls1 (Hyls1 centriolar and ciliogenesis associated): Hyls1<56> (adult stage, recessive) PMID:32509774
- Ir25a (Ionotropic receptor 25a): Ir25a<2> (adult stage, female limited) PMID:28889974; Ir25a<2> (adult stage) PMID:38278077; Ir25a<1> (adult stage) PMID:29231818; 3 more
- Ir51b (Ionotropic receptor 51b): Ir51b<c00387> (adult stage) PMID:38278077; Ir51b<c00387> (adult stage) PMID:41192484
- Ir67a (Ionotropic receptor 67a): Ir67a<MI11288> (adult stage) PMID:41192484
- Ir76b (Ionotropic receptor 76b): Ir76b<2> (adult stage) PMID:29231818; Ir76b<2> (adult stage) PMID:27145030; Ir76b<1> (adult stage, female limited) PMID:28889974; 9 more
- Ir7g (Ionotropic receptor 7g): Ir7g<MI06687> (adult stage) PMID:38278077; Ir7g<2> (adult stage) PMID:38278077; Ir7g<MI06687> (adult stage) PMID:41192484
- Ir94f (Ionotropic receptor 94f): Ir94f<MI00928> (adult stage) PMID:38278077
- Lrrk (Leucine-rich repeat kinase): Lrrk<ex1> (adult stage) PMID:27648340; Lrrk<KO> (adult stage) PMID:40178224
- mAChR-A (muscarinic Acetylcholine Receptor, A-type): mAChR-A<KK> (adult stage, chemical conditional) PMID:34903750
- moody (moody): moody<EP1529> PMID:16213219
- nompC (no mechanoreceptor potential C): nompC<f00642> (adult stage, recessive) PMID:28128210
- norpA (no receptor potential A): norpA<P24> (adult stage) PMID:20797863
- Obp49a (Odorant-binding protein 49a): Obp49a<D> PMID:23972598; Obp49a<1> PMID:23972598
- Or35a (Odorant receptor 35a): Or35a<f02057> PMID:16162917
- Or59b (Odorant receptor 59b): Or59b<CRISPR> (adult stage) PMID:34237075
- Or7a (Odorant receptor 7a): Or7a<CRISPR> (adult stage) PMID:34237075
- Or83c (Odorant receptor 83c): Or83c<MB11142> PMID:24623773
- Or98a (Odorant receptor 98a): Or98a<CRISPR> (adult stage) PMID:34237075
- Orco (Odorant receptor co-receptor): Orco<2> (larval stage) PMID:25959970; Orco<1> (adult stage) PMID:20797863; Orco<1> (adult stage) PMID:23284851; 2 more
- ota2 (olfactory trap abnormal 2): ota2<2> PMID:2511068; ota2<2>
- pain (painless): pain<EP2451> PMID:16647259; pain<GAL4> PMID:16647259; pain<EP2621> PMID:16647259
- Poxn (Pox neuro): Poxn<ΔM22-B5> (adult stage) PMID:27145030
- ppk23 (pickpocket 23): ppk23<Δ8.284> (adult stage) PMID:33326795; ppk23<Δ8.284> (larval stage, recessive) PMID:25497433
- ppk29 (pickpocket 29): ppk29<Δ> (larval stage, recessive) PMID:25497433
- rg (rugose): rg<p6> (adult stage) PMID:26100104; rg<p2> (adult stage) PMID:26100104
- sd (scalloped): sd<ex-3> (recessive) PMID:8126597; sd<ex-11> (recessive) PMID:8126597; sd<ETX4> (recessive) PMID:8126597; 2 more
- Sh (Shaker): Sh<14> PMID:11159264; Sh<9> PMID:11159264
- SLC5A11 (Sodium/solute co-transporter-like 5A11): SLC5A11<EY21708> (adult stage, nutrition conditional) PMID:27397890
- slo (slowpoke): slo<f05915> (adult stage) PMID:20797863
- Synj (Synaptojanin): Synj<R258Q> (adult stage) PMID:40178224
- Tao (Tao): Tao<EP1455> (adult stage, recessive) PMID:21248138
- Tbh (Tyramine beta hydroxylase): Tbh<nM18> (adult stage) PMID:23284851
- tbl: tbl<1>
- Tdc2 (Tyrosine decarboxylase 2): Tdc2<RO54> (adult stage, semidominant) PMID:17638385
- Tre1 (Trapped in endoderm 1): Tre1<Δ6> PMID:10884225; Tre1<Δ2> PMID:10884225; Tre1<Δ5> PMID:10884225; 3 more
- TrpA1 (Transient receptor potential cation channel A1): TrpA1<ins> (adult stage) PMID:20797863; TrpA1<1> (adult stage) PMID:20797863; TrpA1<ins> PMID:26726767; 2 more
- trpl (transient receptor potential-like): trpl<302> (adult stage) PMID:24013593; trpl<MB03075> (adult stage) PMID:24013593
- Ube3a (Ubiquitin protein ligase E3A): Ube3a<15B> (adult stage) PMID:24013593
- Ypel (Yippee-like): Ypel<KO> (larval stage) PMID:32461240; Ypel<T1-8> (larval stage) PMID:32461240; Ypel<T1-6> (larval stage) PMID:32461240

Further genes annotated to more specific terms (23):
- Lk (Leucokinin)
- Gr64e (Gustatory receptor 64e)
- Ance-3 (Ance-3)
- DopEcR (Dopamine/Ecdysteroid receptor)
- cab (cabbage)
- Mip (Myoinhibiting peptide precursor)
- Gr64b (Gustatory receptor 64b)
- ppk28 (pickpocket 28)
- Gr64c (Gustatory receptor 64c)
- Tmem63 (Transmembrane protein 63)
- Gr64a (Gustatory receptor 64a)
- Root (Rootletin)
- Ir56b (Ionotropic receptor 56b)
- Fkbp12 (FK506-binding protein 12kD)
- Lkr (Leucokinin receptor)
- Ir52c (Ionotropic receptor 52c)
- Ih (I[[h]] channel)
- lush (lush)
- Gr5a (Gustatory receptor 5a)
- dnc (dunce)
- tap (target of Poxn)
- OtopLa (Otopetrin-like a)
- Gr64f (Gustatory receptor 64f)
